Organism: Homo sapiens
Source: ChEA3 tissue library, colon
Content: genes co-expressed with the factor in samples of this tissue

Co-expressed genes (300):
CASP8AP2, NFATC3, PARG, TAOK1, ZNF518A, ROCK1, ZFP90, HAPSTR1, PARGP1, SCAMP1, CTC-527H23.1, UHRF2P1, BMS1P4, CCPG1, BMS1P2, TAS2R12P, HMBOX1, SPDYE1, YTHDF3, SMURF2P1, RP11-458D21.5, NBPF12, RP11-848G14.2, RP11-146B14.1, KIF27,
ANKRD18CP, RP11-50E11.2, ZNF718, TRIM17, RP11-1396O13.1, GNRHR, SLC30A5, ZNF550, NUDT3, RP11-206L10.8, KIF28P, CSNK1G1, OR2C3, RP11-553K23.2, CTC-250P20.2, OR7E13P, RP11-353N4.5, CTD-2547E10.6, ZFP92, PA2G4P4, RP13-33H18.1, KRT73, RP11-453E17.3, RPL13P6, CR848007.2,
LINC00674, TEX21P, RP11-231C14.6, MRPS6P2, ULK4P2, SPTLC1P1, RP11-574E24.3, PTP4A1P6, HMGN2P35, ANTXRLP1, RP11-402G3.3, TMED11P, RP11-1280N14.3, RP11-343C2.7, CD99P1, BP-2171C21.2, RP11-403P17.5, RP11-495P10.10, ADAM20P1, RBBP4P2, SPDYE5, RP11-100G15.12, GPR79P, RP11-98L12.2, SIGLEC22P,
ZNF883, AC000095.12, OR2A1, RP3-465N24.5, MGAM2, MED28P7, STRIP1, RP11-23J9.7, OR52H2P, RP3-472M2.2, BMS1P3, RP11-266K4.1, OR8T1P, RP11-403I13.9, HCG22, RP11-572F4.1, BMS1P7, RP11-403I13.4, OR5BK1P, OR7E126P, HCG27, RP11-440I14.4, RP11-885B4.2, CSNK1A1P1, UBE2Q2P2,
CTD-2313N18.7, RP11-74M13.5, C1QTNF3-AMACR, RP11-84A14.6, HMGN2P38, SERTM2, SPINK7, HMGB1P35, PRSS51, C5orf67, ENPP7P4, RP11-526A4.1, RPSAP41, RP11-260N14.1, PPP1R2P1, RP11-1277A3.2, AC007283.4, CEACAM20, AC092835.2, RP3-511B24.5, TRGV1, MRPL35P3, AC004381.8, KLRA1P, ABCB1,
RP11-576N17.3, LRRC37A17P, AC130709.1, DEFB109B, RPL23AP1, DCP1A, MOXD2P, ERLEC1P1, RP11-340E6.1, GPR61, NBPF1, AC009120.3, PZP2P, CTC-295J13.3, GIMD1, RPL23AP64, AC073135.8, CICP6, HMGN2P47, RP11-382B18.5, RP11-481L19.3, RP11-481L19.2, ENPP7P7, IFITM4P, NBPF5P,
PFN1P4, DASS-23B5.1, RP4-614O4.11, RP11-157L3.6, PDZK1P1, DEFB131A, ZNF839P1, RP11-303G3.6, RP13-210D15.9, ENPP7P3, RP13-210D15.4, RP11-369J21.13, CTD-2207L17.1, PGBD4P3, SPDYE18, AC025263.3, ST3GAL1P1, PFN1P3, GLUD1P6, DEFB109D, CTXN2, ENPP7P1, H1-12P, RP11-727A23.8, AP005242.1,
RP1-172N19.1, RP11-119D9.4, RBMY2EP, FAM238A, RP11-690I21.3, ZNF322, DEFB109A, XX-FW81066F1.2, PFN1P6, RP11-262H14.11, RP11-106M3.2, RP11-697N18.3, PARP4P3, RP11-15B24.3, SMG1P6, AC131097.4, RP11-795F19.5, PGA5, HNRNPA1P62, AC007228.8, LDHAL6FP, PFN1P10, AP002884.2, CCDC150P1, GRIFIN,
RP11-433C9.3, ENPP7P2, RP11-1221G12.2, RBMY2TP, GJA9, AC005779.2, FAM25G, FAM25BP, RP11-12A20.11, OR5AH1P, CYP4A26P, RP11-586K12.13, LDHAL6B, CLDN34, RFPL1, AC016582.2, NIPA2P1, HSFY2, ETDB, OR52V1P, AC144568.4, RP11-343C2.9, TTC36, RP11-402G3.5, RP11-508N22.9,
GOLGA8M, AC007272.3, RP4-533D7.3, RP11-141C7.5, RP11-204M4.2, TDH, GABARAPL3, RP11-98J23.2, PRIM2, AC010642.2, AC010547.9, AC055876.1, RP11-404P21.9, BMS1P1, PPP1R2P2, AC090958.5, ACOT6, CEP164P1, ALG10, RP11-69H7.2, ZCCHC18, ALG1L2, CCDC192, RIOX1, RP4-777O23.3,
AC213203.1, RAB28P5, ZNF705A, RP11-474N8.9, RP11-113C12.4, UBE2L2, RP11-192I24.1, CSPG4P11, RNY4P13, PFN1P8, RP11-894J14.5, FAM91A3P, CCDC179, ADAM20, AC018804.6, NPM1P43, RPL23AP34, RP11-424E7.6, ZNF512, KCNK4, RAB40AL, SLC16A6P1, OR14A2, RP11-741G21.1, BP-2189O9.2,
AC114737.3, RP11-64D22.5, HMGN2P27, TEX12, AC007875.2, CLEC20A, IFT70B, AL078584.1, UBE2Q2P11, OR6E1P, AF131215.1, CSPG4P13, FAM25A, RP11-481A20.10, NUP210P3, VENTXP6, RP11-214K3.25, RP11-702H23.2, SLC6A21P, VPS11, RHOXF1P1, SLC25A24P1, TAF1, SNX18P26, TULP4

Transcription factor: CREB1 (cAMP responsive element binding protein 1)
